Pathway: steroid biosynthetic pathway
Species: Rattus norvegicus
Database: Rat Genome Database Pathway Ontology annotations
Description: Those metabolic reactions involved in the synthesis of steroids. Notable examples include cholesterol and steroid hormones.
Identifier: PW:0001152
Parent terms: is a isoprenoid biosynthetic pathway; is a steroid metabolic pathway
Child terms with annotated genes: steroid hormone biosynthetic pathway (55); cholesterol biosynthetic pathway (24)
Evidence codes: IEA electronic annotation

Genes annotated directly: IEA from KEGG (17):
Dhcr7, Cel, Soat2, Fdft1, Cyp2r1, Lss, Cyp51, Ebp, Lipa, Soat1, Dhcr24, Tm7sf2, Cyp27b1, Nsdhl, Hsd17b7, Sc5d, Sqle

Further genes annotated to more specific terms (65):
Acat2, Akr1c1, Akr1d1, Comt, Cyp11a1, Cyp11b1, Cyp11b2, Cyp11b3, Cyp17a1, Cyp19a1, Cyp1a1, Cyp1b1, Cyp21a1, Cyp3a18, Cyp3a2, Cyp3a23-3a1, Cyp3a9, Cyp7a1, Cyp7b1, Fdps, Fdx1, Fdxr, Ggps1, Hmgcr, Hmgcs1,
Hsd11b1, Hsd11b2, Hsd17b1, Hsd17b12, Hsd17b2, Hsd17b3, Hsd17b6, Hsd17b8, Hsd3b1, Hsd3b2, Hsd3b5, Idi1, Lbr, Msmo1, Mvd, Mvk, Pmvk, Por, Srd5a1, Srd5a2, Srd5a3, Star, Sts, Sult1e1, Sult2a1,
Sult2a2, Sult2b1, Ugt1a1, Ugt1a2, Ugt1a3, Ugt1a5, Ugt1a6a, Ugt1a7c, Ugt1a8, Ugt1a9, Ugt2a1, Ugt2a3, Ugt2b, Ugt2b1, Ugt2b37
